Organism: Homo sapiens
Source: Harmonizome dataset NURSA Protein-Protein Interactions
Set type: interacting protein
Association: protein-protein associations by co-occurrence of proteins in complexes recovered using IP-MS
Measurement: protein complex by immuno-precipitation followed by mass spectrometry

Genes (4):
EP400, MRGBP, BRD8, YEATS4

Set: TRRAP
transformation/transcription domain-associated protein. This gene encodes a large multidomain protein of the phosphoinositide 3-kinase-related kinases (PIKK) family. The encoded protein is a common component of many histone acetyltransferase (HAT) complexes and plays a role in transcription and DNA repair by recruiting HAT complexes to chromatin. Deregulation of this gene may play a role in several types of cancer including glioblastoma multiforme. Alternatively spliced transcript variants encoding multiple isoforms have been observed for this gene. [provided by RefSeq, Sep 2011] (NCBI Entrez Gene Database, 8295)
Link: http://www.ncbi.nlm.nih.gov/gene/8295
